cell morphogenesis involved in neuron differentiation
Homo sapiens, Gene Ontology annotations

The process in which the structures of a neuron are generated and organized. This process occurs while the initially relatively unspecialized cell is acquiring the specialized features of a neuron.

Identifier: GO:0048667
Synonyms: neuron morphogenesis involved in differentiation
Parent terms: is a cell morphogenesis; part of neuron development
Child terms with annotated genes: auditory receptor cell morphogenesis (10); axonogenesis (277); photoreceptor cell morphogenesis (4); dendrite morphogenesis (42); vestibular receptor cell morphogenesis (1)
Aspect: biological process
Further genes annotated only to more specific terms: 319
Evidence codes: IBA biological aspect of ancestor; IEA electronic annotation; IMP mutant phenotype; ISS sequence or structural similarity

Genes annotated directly (6):
- TAOK2 (TAO kinase 2): involved in, IEA
- RB1 (RB transcriptional corepressor 1): involved in, IBA
- UNK (unk zinc finger): involved in, IMP PMID:25737280; IBA
- TBCD (tubulin folding cofactor D): involved in, IMP PMID:27666374
- MEF2C (myocyte enhancer factor 2C): involved in, ISS
- OPHN1 (oligophrenin 1): involved in, IMP (results in morphogenesis of motor neuron; results in morphogenesis of cerebellar granule cell; part of cerebellar granule cell differentiation; results in morphogenesis of cerebral cortex neuron; part of cerebral cortex neuron differentiation) PMID:27160703
